microRNA set: GO0004708 map kinase kinase activity
Species: Mus musculus
Database: miEAA, miRWalk GO mature

microRNAs (14):
mmu-miR-124-3p, mmu-miR-125b-5p, mmu-miR-136-5p, mmu-miR-17-5p, mmu-miR-181a-5p, mmu-miR-19b-3p, mmu-miR-205-5p, mmu-miR-26a-5p, mmu-miR-297a-5p, mmu-miR-324-3p, mmu-miR-340-5p, mmu-miR-34b-5p, mmu-miR-758-3p, mmu-miR-92a-3p
